Gene set: PMC9832644-12929 2022 Article 893.pdf-2-ASH1L ASH1L
Species: Homo sapiens
Database: Enrichr library Rummagene transcription factors
Study: PMC9832644
Set type: gene sets mined from supplementary tables of open-access papers
Resource: https://rummagene.com/

Genes (10):
- ASH1L (ASH1 like histone lysine methyltransferase)
- EHMT2 (euchromatic histone lysine methyltransferase 2)
- JARID2 (jumonji and AT-rich interaction domain containing 2)
- KDM6B (lysine demethylase 6B)
- SETD4 (SET domain containing 4)
- SETD7 (SET domain containing 7, histone lysine methyltransferase)
- SMYD2 (SET and MYND domain containing 2)
- SMYD3 (SET and MYND domain containing 3)
- TET2 (tet methylcytosine dioxygenase 2)
- UTY (ubiquitously transcribed tetratricopeptide repeat containing, Y-linked)
